# Primary microcephaly-epilepsy-permanent neonatal diabetes syndrome

Organism: Homo sapiens
Source: Orphanet rare diseases and associated genes

Primary microcephaly-epilepsy-permanent neonatal diabetes syndrome is a rare, genetic, neurologic disease characterized by congenital microcephaly, severe, early-onset epileptic encephalopathy (manifesting as intractable, myoclonic and/or tonic-clonic seizures), permanent, neonatal, insulin-dependent diabetes mellitus, and severe global developmental delay. Muscular hypotonia, skeletal abnormalities, feeding difficulties, and dysmorphic facial features (including narrow forehead, anteverted nares, small mouth with deep philtrum, tented upper lip vermilion) are frequently associated. Brain MRI reveals cerebral atrophy with cortical gyral simplification and aplasia/hypoplasia of the corpus callosum.

Associated genes (2):
- YIPF5 (Yip1 domain family member 5): disease-causing germline mutation(s), PMID:33164987
- IER3IP1 (immediate early response 3 interacting protein 1): disease-causing germline mutation(s), PMID:21835305

Identifier: ORPHA:306558
Parent terms: is a Syndrome with microcephaly as a major feature; is a Cerebral malformation with epilepsy; is a Rare genetic diabetes mellitus; is a Other rare diabetes mellitus
